Organism: Arabidopsis thaliana
Source: Gene Ontology annotations
Aspect: biological process
Evidence codes: IBA biological aspect of ancestor; IDA direct assay; IEA electronic annotation

Genes annotated directly (4):
- VIP4 (leo1-like family protein): involved in, IEA; IBA
- AT1G71080: involved in, IEA; IBA
- AT5G46030: involved in, IDA PMID:36627730; IBA
- AT5G38050: involved in, IEA; IBA

Genes annotated directly: involved in, IBA (9):
AT5G08565, SPT42, AT1G63210, GTA2, ELF8, EER5, GTB1, AT2G34210, KTF1

Genes annotated directly: involved in, IEA (5):
ELF7, PHP, AT3G27100, TFIIS, AT2G42780

Further genes annotated to more specific terms (4):
- HAG1 (histone acetyltransferase of the GNAT family 1)
- NRPB9A (RNA polymerases M/15 Kd subunit)
- NRPB9B (RNA polymerases M/15 Kd subunit)
- SPT16 (global transcription factor C)

GO term: transcription elongation by RNA polymerase II
The extension of an RNA molecule after transcription pausing and promoter clearance at an RNA polymerase II promoter by the addition of ribonucleotides catalyzed by RNA polymerase II.
Identifier: GO:0006368
Synonyms: RNA elongation from Pol II promoter; transcription elongation by RNA polymerase II promoter; transcription elongation from RNA polymerase II promoter
Parent terms: is a DNA-templated transcription elongation; part of transcription by RNA polymerase II
Child terms with annotated genes: maintenance of transcriptional fidelity during transcription elongation by RNA polymerase II (2); transcription elongation-coupled chromatin remodeling (6)
